Organism: Homo sapiens
Source: Harmonizome dataset NURSA Protein-Protein Interactions
Set type: interacting protein
Association: protein-protein associations by co-occurrence of proteins in complexes recovered using IP-MS
Measurement: protein complex by immuno-precipitation followed by mass spectrometry

Genes (4):
- TDRD12 (tudor domain containing 12)
- FN1 (fibronectin 1)
- LOC729696
- DIP2B (DIP2 acetate--CoA ligase B (putative))

Gene list: PCMT1
protein-L-isoaspartate (D-aspartate) O-methyltransferase. This gene encodes a member of the type II class of protein carboxyl methyltransferase enzymes. The encoded enzyme plays a role in protein repair by recognizing and converting D-aspartyl and L-isoaspartyl residues resulting from spontaneous deamidation back to the normal L-aspartyl form. The encoded protein may play a protective role in the pathogenesis of Alzheimer's disease, and single nucleotide polymorphisms in this gene have been associated with spina bifida and premature ovarian failure. Alternatively spliced transcript variants encoding multiple isoforms have been observed for this gene. [provided by RefSeq, Oct 2011] (NCBI Entrez Gene Database, 5110)
Link: http://www.ncbi.nlm.nih.gov/gene/5110
